# FAM102A

Organism: Homo sapiens
Source: miEAA, miRTarBase mature

microRNAs (30):
- hsa-miR-143-3p
- hsa-miR-3622b-5p
- hsa-miR-650
- hsa-miR-19a-3p
- hsa-miR-6088
- hsa-miR-4708-5p
- hsa-miR-20b-5p
- hsa-miR-519d-3p
- hsa-miR-1-3p
- hsa-miR-122-5p
- hsa-miR-576-3p
- hsa-miR-1255a
- hsa-miR-19b-3p
- hsa-miR-3612
- hsa-miR-6744-5p
- hsa-miR-1255b-5p
- hsa-miR-2467-3p
- hsa-miR-6722-5p
- hsa-miR-7854-3p
- hsa-miR-20a-5p
- hsa-miR-106b-5p
- hsa-miR-320a-3p
- hsa-miR-4695-5p
- hsa-miR-490-5p
- hsa-miR-4257
- hsa-miR-335-5p
- hsa-miR-93-5p
- hsa-miR-4770
- hsa-miR-296-3p
- hsa-miR-17-5p
